Organism: Homo sapiens
Source: Enrichr library Rare Diseases AutoRIF Gene Lists
Set type: genes associated with a disease
Resource: https://amp.pharm.mssm.edu/geneshot/

Genes (34):
LAT2, SLCO1C1, PAX6, SYP, ZMYM3, SEMA3C, NAPB, SLC16A10, GAN, SLC7A7, TRH, ASL, NKX2-1, CAMK4, SLC7A3, PLP1, SHBG, GRIA3, LHX1, SECISBP2, VDAC1, SLC16A2, MITF, SLCO4A1, RIOX2,
PGK1, DLG3, PAX8, LAT, SLC7A8, TTR, STS, DIO1, CHM

Set: Allan-Herndon-Dudley syndrome
